Gene set: OCT4 18692474 ChIP-Seq MEFs Mouse
Species: Mus musculus
Database: Enrichr library ChEA 2022
Study: PMID:18692474
Set type: target genes near binding peaks of a transcription factor in ChIP experiments
Resource: https://maayanlab.cloud/chea3/

Genes (1655):
Zic5 Atxn1 Rgs3 Lgmn Myf5 Vegfc Calm1 Sox13 Ruvbl1 Phlda3 Dync1i2 Ppp1r10 Mme Syt3 Cox5a Mtch2 Msh6 Pspn Tubb3 Cobl Tbrg1 Hhip Rrm2 Etv2 Rps11
Abcg2 Rest Cdkn1a Rabgap1l Slco2a1 Rarg Tlx1 Lasp1 Gapdh Thap11 Slc22a12 Fasn Ramp2 Nfs1 Sacs Eef2 Ccdc28b Ddit3 Anxa6 Lrrn2 Prpf19 Mknk1 Aebp2 Rad23a Stau1
Ifrd2 Prrx2 Sox3 Oaz1 Trip6 Arnt Ttf1 Crp Rab4b Rps14 Rpl7l1 Jag2 Ssr2 Tceal8 Ptprt Txnip Prpf4b Sox12 Nedd4 Pkia Nrgn Ass1 Eya1 Hmgcl Pgpep1
Loxl4 Mbp Wtap Map2k3 Wnt5a Reep3 Nfe2l2 Sdha Hspb1 Apoc1 Arid3b Fabp3 Lefty1 Kcnk1 Pde8a Atp6v1f Lrrc40 Prkci Dido1 Fndc4 Surf6 Zc3h8 Mrpl12 Mxd4 Neurod1
Phc1 Mad1l1 Rab4a Pop4 Mcm3ap Acp2 Clcn6 Rfx5 Neurog1 Mrps23 Rps6ka1 Atp2b2 Tgfbr3 Nxph1 Arid3a Aurkc Jph2 Nicn1 Snrpb2 Ighmbp2 Ap3s2 Plk3 Ap1g1 Rad50 Ctsw
Adam19 Ifi30 Apom Hes2 Rhd Rbl2 Nsmaf Hint1 Arhgef1 Hoxa1 Apoc3 Sort1 Ext1 Tnip1 Wdr1 Jag1 Sec23a Ganab Pcgf2 S100g Tle4 Hes6 Slc25a10 Slc35a2 Gabrg1
Slc7a7 Npc1 Cidec Psrc1 Cirbp Tcf4 Dtx1 Stk25 Psmb3 Gemin6 Mobp Porcn Akap1 Tulp2 Fgd1 Ireb2 Pax6 Hspa5 Lap3 Dhx38 Ghrh Hal Rxrg Idua Atp1b2
Gpaa1 Apoa1 Cdh6 Mrpl4 Trak1 Inha Keap1 Sult1a1 Fgfbp1 Gsta3 Carhsp1 Nudt2 Rxra Irak1bp1 Aqr Sap30 Lmbr1 Ascl2 Hira Amfr Pip5k1c Hspa2 Slc7a5 Emg1 Bmi1
Bcl11b Pigo Gdi2 Nmur1 Ptprj Vrk1 Ndufa13 Gsc Utf1 Art5 Sfrp2 Ptpn18 Atp10a Sstr1 Sox1 Rps26 Asah2 Tnfrsf18 Rab8a Dnajb12 Mrpl40 Inmt Dab1 Cltc Spry4
Kctd18 Apoc2 Ptger2 Gna13 Actl6a Klf2 Med18 Arvcf Bcat2 Stk35 Slc1a4 Kcnu1 Skil Trappc5 Fgf4 Gprin1 B4galt5 Asb1 Sdf2 Tor3a Echdc1 Tspan14 Sms Mettl6 Sema3e
Rps21 Slc5a1 Cacnb3 Wif1 Mrps18b Atp4a Il12rb1 Atp9b Ephb2 Hspa1l Trim13 Pld3 Sumo1 Birc2 Cdc25a Itpr1 Neu3 Neurog3 Sparc Snrpn Rpl7a Commd4 Foxd2 Cox7a2 Slc25a1
Prdx6 Vav3 Abcf2 Rpa2 Cdx4 Naca Mcm5 Cdx1 Rara Elf3 Dlx6 Prkab1 Ralbp1 Gip Mkrn3 Tyro3 Csnk2a1 Jam2 Commd8 Gas7 Ap3m1 Mfng Pcdh8 Gsta4 Cacna2d1
Bcl2 Gnas Hmgb3 Rnf32 Mdm4 Ank1 Xrn2 Acp5 Rbms2 Cry2 Hoxc5 Tnfrsf19 Csrp1 Rasgrp1 Cd38 Slc26a2 Sphk2 Mtfr1 Rps7 Pou2f3 Krtcap2 Gnb4 Myot Sez6 Ttyh1
Hbegf Tmem131 Srebf2 Apobec2 Rhoc Rhog Zfp41 Pip5k1a Fgfr4 Kif21b Tm4sf1 Slc12a4 Slc16a2 Ell Jak3 Rabggta Prkdc Fgfr1 Ptbp2 Pim1 Cysltr1 Nanp Wdr45 Nfatc2ip Psma1
Kcnj9 Nme1 Il10 Smad6 Pcyox1 Tulp3 Pitx2 Fpgs Lcmt1 Sfmbt1 Dpp4 Mog Slc7a3 Phox2b Msh5 Wee1 Mapk8ip2 Kcnj16 Map2k7 Mef2d Slc2a1 Gpc6 Sema6c Gng13 Id2
Gjb4 Map3k7 Klf6 Ormdl3 DUSP13 Azi2 Mfsd1 Casq2 Slc6a6 Etv4 Fau Notch1 Ccr7 Ctdsp2 Mtch1 Il6st St3gal2 Adam23 Pde6d Zfp90 Grtp1 Mrpl51 Gng7 Herc4 Calr
Ptpn21 Hoxd13 Mon2 Cdx2 Ugcg Zbtb17 Cdk7 Cflar Tcf3 Rax Myc Cryba2 Flot1 Thbs2 Foxa2 Usp10 Snx12 Brd2 Copz2 Ier2 Mmel1 Ldlr Ptprg Rfng Dedd2
Gnrhr Dap3 Gpc4 Psen1 Tomm7 Foxd1 Faah Sec22b Kif13b Ephx1 Sart3 Kpna3 Bmpr1a Pxmp2 Tbxas1 Nfib Sox4 Hoxc6 Emb Hint3 Aldh1a2 Phox2a Cd2 Srp19 Nherf2
Slc1a3 Msln Mesp1 Abl2 Foxh1 Cox6c Morc1 Prnd Calb2 Icmt Pole Hoxb4 Sparcl1 Ube2e1 Atoh1 Enc1 Cog1 Pafah1b1 Mnat1 Nnat Mcm4 Eefsec Ppcdc Sema4b Bace1
Ralgds Iscu Zcrb1 Spry2 Ttpa Cripto Snx9 Mrps15 Rnf10 Polg Hivep2 Art1 Vezf1 Sertad1 Cd2ap Msx2 Hsd17b3 Prap1 Gadd45a Hoxc13 Bub1 Plcb4 Fgf5 Ror1 Ror2 Tinf2
Hesx1 Fgl2 Nudt3 Rpl21 Crygc Ebf3 Mybl2 Traip Phyh Ptpn13 Chrna4 Fnbp1 Nfyb Becn1 Thap2 Polr2e Rragd Tbl1x Tep1 Thra Ncoa3 Rab34 Ttc23 Mtf2 Tmsb10
TPTE2 Sntb2 Stat3 Tsc2 Fmnl3 Syt7 Erh Wsb2 Hmgcr Pdss1 Tcf7 Tln1 Nf1 Trim24 Cfb Fzd8 Dffb Atcay Nthl1 Pde1a Dok2 Banp Scn1a Klf12 Trh
Ccne2 Arhgap23 Slc15a1 Ahnak Extl2 Npm1 Pax7 Max Snrpd3 Sos1 Eef2k Ppih Klf3 Drg1 Cks2 Cbx1 Gbp2b Sac3d1 Ldhd Grik3 Epas1 Mgat4c Stag1 Elavl2 Kif11
Sh3bp5 Aup1 Ap2m1 Vdac1 Folr2 Gadd45g Casp3 Ccnc Ctss Ywhaq Gria3 Tob2 Sh3kbp1 Alkbh7 Tjp3 Mesp2 Fbp1 Krtdap Plxna2 Srebf1 Blcap Cfl1 Commd5 Vamp1 Gngt2
Hsf2 Extl1 Pdxp Rev3l Nudt1 Satb1 Tle3 Evx1 Ulk1 Slc23a2 Ccar1 Prodh2 Ubb Mrfap1 Aqp3 Flot2 Dmc1 Paics Gbx2 St7 Ank3 Kcng4 Vsig2 Gas1 Frrs1
St6gal1 Iqgap1 Mxd3 Ppt1 Inhbc Chchd2 Upp1 Efna2 Slc39a1 Ttc1 Lgals9 Snai3 Notch4 Jtb Uqcrc1 Utrn Stag3 Rnf41 Rassf1 Rps4x Slc4a8 Sp3 Rbm14 Limk1 Tcp11
Pdlim1 Ebi3 Msx1 Cidea Cdk2ap1 Nek2 Adrb3 Cops7b Nfkbil1 Spp1 Rab23 Stx3 Hoxd11 Apobec1 Nedd8 Pomp Ncf1 Mea1 Rif1 Tmed9 Hoxd3 Znhit2 Agtrap Trim36 Gstt2
Trim27 Pdgfc Stk39 Ly6e Dll1 Appbp2 Trim28 Mlf2 Smarca2 Dnajc7 Klhl13 St3gal4 Tsnax Cacybp Otx1 Tnfsf12 Nuf2 Gabarap Dach1 Fgf17 Ier3 Ubap1 Inpp5d Smpd3 Eed
Ifnar1 Kpnb1 Reps1 Golga7 Epn2 Prdx4 Fzd3 Kif13a Tbx3 Nphp1 Zfp42 Capn1 Hoxb13 Spop Map1lc3b Ddc Kpna2 Lag3 Dtnb Lnx1 Itsn1 Larp7 Bcl3 Gjb3 Cd274
Kcnd3 Ucp2 Glud1 Tfb2m Armc10 Khsrp Slc12a2 Ube2g1 Lif Mybl1 Dapp1 Plp2 Arih2 Klf5 Spag6 Rpl9 Cdipt Lats2 B4galt3 Rad21 Nsf Mllt10 Mkks Polr2a Aurkb
Dbf4 Stat1 Dnajb5 Pfkp Tfdp1 Matn3 Aplp1 Xpo7 Gli2 Sall3 Slc25a20 Tead4 Eef1a1 Ube2t Mrpl49 Mkrn1 Scn5a Brca1 Map2k4 Foxd4 Ifitm3 Rps6ka2 Socs3 Chrna1 Dll4
Cd9 Ccnd1 Pbx3 St14 Cnga3 Cacnb4 Tuba4a Nudcd1 Aspa Apoc4 Prkcz Cbx8 Six4 Dhx9 Kcnc3 Lrp2 Lhx5 Rps17 Zmat5 Sftpd Hipk1 Trim26 Mbd3 Slc1a2 Tomm40
Txndc12 Src Dnajb6 Nfatc2 Adprh Fbxl6 Nfkbia Cxxc5 Dnmt3a Adnp Bcar1 Nodal Purb Gdf5 Lcn2 Cd300lg Abcg1 Cdh3 Slc15a3 Chmp1b Apoa2 Apoe Tbc1d7 Arl6 Pacsin1
Csnk1e Hoxb3 Tssk3 Chrm4 Hsp90aa1 Nf2 Defb1 Nit2 Klhl7 Bcs1l Sema6a Espn Mycn Lef1 Vps28 Rad54l Dpys Cxcl14 Agrp Anxa7 Rps19 Sstr4 Scnn1a Vps72 Elavl3
Klhl28 Duoxa2 Cldn3 Rnf151 Mttp Nr2f6 Tia1 Ccl25 Pecam1 Prdx1 Slc20a2 Capns1 Dstn Atp8b2 Mcf2l Hrc Ezh1 Has3 Ezh2 Mb Scarb2 Canx Ttn Bcar3 Nkx1-2
Sod2 Ehf Ppp2r5c Tapbp Ube2h Rab33b Efna4 Pde7a Rhof Eif2b4 Epha1 Junb Pdlim3 Slc30a7 Snw1 Ap3m2 Prkrip1 Vpreb1a Stmn3 Slc2a3 Coq5 Acbd4 Pdcd7 Igfbp2 Lama5
Cckar Aire Ei24 Sp1 Onecut1 Dffa Hsd11b1 Ly86 Syk Baiap2l1 Dazap2 Syngr1 Cenpm Ptgis Ap3b1 Taf1c Cryab Xrcc5 Col9a2 Cntfr Sfxn1 Dync1h1 Bcat1 Cebpd Insl3
Tgm3 Fdft1 Thbd Ppil4 Pla2g1b Zap70 Nr6a1 Mef2b Ncor1 Il18bp Inppl1 Cited2 Zbtb20 Nphs1 Cd22 Ptk2b Fmr1 Kbtbd4 Ap2a2 Mov10 Prdx2 Twf2 Ncor2 Ilf3 Zic2
Cks1b Cfc1 Rnf13 Slc5a7 Hoxb7 Ddb1 Nefl Agpat3 Zfr Top1 Gcm1 Kcnip3 Kif3a Elavl4 Rhoa Dtna Gng4 Hck Pafah1b3 Pip5k1b Rpl5 Hivep3 Mrpl45 Zwint Lima1
Tlr6 Ptch1 Atn1 Acp6 Ranbp2 Cdh1 Mnt Rps2 Hoxd12 Stk11 Sdc4 Smad7 Hspa1b Dusp10 Map2k1 Mid1 Cnr2 Clcn3 Syngr4 Hspa8 Nqo2 Zscan2 Ercc2 Hnf4g Msh2
Ltbr Cenpa Tbx4 Syncrip Clpp Kifc1 Rpl29 Bcl11a Dnmt3l Mrps24 Rgs9 Hps3 Actb Acvr1b Fscn1 Pa2g4 Gmnn Magi1 Rpl37a Gipc2 Timp1 Jarid2 Cox7a2l Tex9 Rpe
Bst1 Isy1 Pipox Cd160 Slc3a2 Hs6st2 Wnt8a Tacc2 Atp7a Taf12 Bag1 Xpa Rpia Sec61g Rpl27 Gpr50 Twsg1 Ddah2 Usf1 Pcsk1n Dst Plekhb1 Zbtb7b Mtnr1a Arpc3
Prep Pde4a Dscam Efnb2 Zfp36 Coil Aif1 Etv1 Zfp57 Banf1 Wbp1 Bfar Abcc1 Rps5 Ptprf Ckb Cldn12 Zfp64 Htra2 Fzd5 Foxj2 Slc29a1 Mlxipl Phb2 Invs
Foxa1 Plod1 Ostf1 Gnai2 Sfn Crygd Fkbp7 Hs3st3b1 Hoxc12 Def6 Kifc3 Tsc22d1 Saxo6 Cdyl Ybx1 Ptpn6 Nmu Tst Rbm34 Dgcr2 Camk2n1 Mxi1 Nnmt Mcl1 Eif4a2
Itgav Sall2 Polm B4galt6 Xrn1 Actc1 Hells Lipg Dusp1 Isg15 Lamc3 Zbtb7a Npepps Prkcsh Fah Cyp11a1 Spic Nrxn2 Tspan32 Rnaseh2b Pou6f1 Orm1 Enah Pim2 Dnmt3b
Mrps31 Galr3 Mc1r Nrarp Rps18 Cldn4 Cpt1a Adk Ntn1 Rgs16 Olig2 Hexb Dlx1 Mllt11 Pgls Atp11a Golph3 Stra6 Itga5 Mas1 Dysf Kctd4 Fgr Per1 Pdpk1
Crisp1 Kcnq2 Cga Sf3b5 Dctn1 Grm8 Muc1 Ptgs1 Pdcd6 Slc12a5 Mmp11 Rbl1 Rad18 Ehd1 Ash2l Ect2 Cdc42se1 Jup Dgka Zfp1 Ddx5 Cbr1 Nin Rrp15 Cd14
Gls Pbk Mafb Ppp2r2d Gpd2 Hoxb6 Angpt1 Bcl2l14 Htr3b Polr2j Ppard Mpdu1 Fabp1 Pknox1 Nt5e F13b Alox15 Hexa Btrc Sgce Pemt Sap30l Bbs2 Ddx17 Oxtr
Maz Baz1b Slc25a4 Nid2 Cast Gnat1 Rps8 Pik3r2 Kcnj6 Farsb Ddost Bnip2 Gramd1a Pmaip1 Rhob Entpd1 Frat1 Eya3 Ly75 Urod Gtf3a Gad1 Tcf7l2 Aoc3 Tec
Sox2 Cryzl1 Ctbp2 Sigirr Prkacb Meis1 Prps1 Ndufb8 Homer1 Smarcal1 Actn4 Sorbs1 Fhit Aldh2 Tpd52 Saa4 Hadh Abcb4 Evc Slc25a19 Ldhb Dlc1 Pvr Tnni3 Ccr6
Got2 Id3 Skp2 Rpl18 Aanat Mmp20 Gclc Zw10 Cmas Nbr1 Rps19bp1 Pax9 Nfu1 Sirpa Myef2 Dgke Klf9 Rab5b Grn Lfng Ptpn2 Gpa33 Chordc1 Stam Ppfibp2
Otx2 Slc25a26 Ube2d3 Pfkl Atf7ip Egr3 Cfh Ctnnb1 Ebf1 Schip1 Rock2 Ubl3 Tor1b Nfe2l1 Sprr2b Slc12a1 Rabggtb Fgfr2 Trim62 Mrpl39 Dll3 Rffl Gnpnat1 Lypla1 Fem1b
Nr1h3 G0s2 Pias4 Rps3a1 Nr1i3 Prx Insm1 Cdk5rap1 Entpd6 Pura Slc33a1 Cox7a1 Irf3 Calca Lmx1b Cst3 Uchl1 Foxb1 Gng3 Pml Pou5f1 Syngr3 Fkbp4 Cit Six2
Cldn2 Rpl22 Ube2v1 Mrpl38 Id1 Irgm1 Arsa Cbx7 Il2 Map4k4 Pdyn Rpl13a Tef Csn3 Ngfr Cox5b Gprc5b Commd3 Hebp2 Fbxl3 Cntnap2 Lix1 Nes Psmc1 Dhrs4
Abl1 Pnp Ntrk2 Nptx2 Bcl6b Nfia Hoxb1 Fzd7 Aldh3a1 Fbxo5 Abcc5 Racgap1 Cops5 Ube2m Capzb Hes3 G6pc2 Lyn Shroom3 Rfk Tnfrsf1b Rps16 Qprt Rad51 Ralb
Gstm3 Pex3 Osbpl1a Gad2 Itgb3 Kif21a Ints6 Ncam1 Patz1 Map3k12 Pex14 Nxn Sumo3 Cdh5 Fibp Srp14 Abi1 M6pr Nkx2-2 Abcd4 Gspt1 Lsm4 Cplx1 Ccdc126 Asb4
Hpca Ptger1 Eif2s2 Cdk5r2 Xrcc1 Ddx18 Irf1 Ctsf Serbp1 Sfrp1 Scamp5 Tbc1d15 Casp9 Atxn2 Pard6a Tmem54 Dctn6 Acot9 Tcea1 Zfp36l1 Nfat5 Eif2d Npas3 Ptprs Sox15
Chi3l1 Cbl Brd4 Irx2 Set Nkx6-2 Rbp7 Tmod3 Gpr19 Hsd11b2 Parp1 Tnk2 Anp32a Hk2 Atp1a1 Add2 Plscr1 Ppic Ing4 Pla2g5 Spr Amotl2 Sertad2 Slc12a7 Bach1
Pdgfa Galr2 Shc1 Slc25a3 Ifngr2 Yes1 Hyal1 Plaur Abi3 Parp2 Srms Atp2a3 Dlx5 Rab12 Lmnb1 Mcrs1 Myh9 Prom1 Myf6 Cd6 Otop1 Ak1 Il17re Ap3b2 Chek1
Tuba1a Zbp1 Nmnat1 Kcna7 Ugdh Ube2b Stat2 Edn2 Cd68 Stat4 Tarbp2 Supt6 Slc1a5 Tbx15 Gpx1 Dkk1 Actr6 Praf2 Ebf2 Vps25 Rrm1 Sh3gl2 Ranbp1 Ephb4 Sox7
Cldn5 Adora2b Cacna1c Golga4 Akt1 Spin1 Ppp2r5d Bdnf Acot1 Pdpn Pfkm Lrpap1 Ephx2 Nnt Capn5 Nde1 Cdh13 Dkkl1 Hes1 Mc3r Ywhag Rhpn2 Agpat2 Ccnd3 F11r
Ywhaz Gcnt2 Aqp9 Abhd8 Ndufv1 Gnb3 Pde1b Il12b Prim2 Fnbp4 B3galt4 Vkorc1 Usp14 Rtn3 Top3b Grap2 Pla2g10 Rfx2 Epc1 Cd47 Hdac2 Atp6v0d1 Psmd7 Barhl1 Cfp
Snai1 Uck1 Pdzk1 Thumpd3 Pfkfb2 Rps3 Gtf2h2 Camk2b Kif5a Drg2 Cd200r1 Rras Cdca7 Six3 Gnb1l Saa2 Gdf3 Slc13a2 Ung Mybph Rpl8 Mta2 Mrpl48 Myt1 Anxa11
Zmat2 Stmn2 Mthfr Moap1 Pccb Podxl Nxt1 Ldb1 Sox11 Creb3 Bcl2l11 Syt10 Saa1 Sfrp4 Bcl7b Prox1 Mapk8ip3 Dpagt1 Eif4a1 Irf6 Smarcad1 Nr5a2 Fos Spry1 Idh1
Gfer Spint1 Gjb5 Stoml2 Eef1b2 Astn1 Sypl2 Taf6 Higd2a Pax2 Ppp1cc Nr0b1 Hs6st1 Tulp1 Proz Tcea3 Cacng2 Crmp1 Tead3 Lenep Gosr1 Egr2 Ptprb Hyal2 Trpm1
Smtn Hcrt Casp2 Bscl2 Impdh2 Gja1 Tgm2 Mybbp1a Mif Rabgef1 Sall1 Igfals Ifit1 Fn1 Rtkn Atp6v1g2 Maf Fut9 Ccdc77 Kit Tex2 Rps20 Fbxo15 Snupn Rpl3
Rpp14 Birc6 Eno1 Scamp3
